Organism: Homo sapiens
Source: DISEASES (Jensen lab), experiments channel; confidence from 1 to 5

Genes annotated directly: confidence 2, TIGA (12):
MLKL GLG1 FA2H SLC6A3 TERT SLC6A19 ATF7IP PLBD1 KITLG SLC6A18 CLPTM1L RFWD3

Genes annotated directly: confidence 1, TIGA (13):
CATSPER3, CNEP1R1, HEATR3, HPGDS, NCOA2, NEDD4, PCBD2, PITX1, PRDM14, PRTG, PYGO1, SMARCAD1, TENT4B

Further genes annotated to more specific terms (136):
- PMF1 (polyamine modulated factor 1)
- GK5 (glycerol kinase 5)
- SEPTIN4 (septin 4)
- KCTD21 (potassium channel tetramerization domain containing 21)
- ZNF638 (zinc finger protein 638)
- ZNF257 (zinc finger protein 257)
- ZNF469 (zinc finger protein 469)
- PRKCG (protein kinase C gamma)
- P2RX6 (purinergic receptor P2X 6)
- BAK1 (BCL2 antagonist/killer 1)
- TFCP2L1 (transcription factor CP2 like 1)
- ESYT2 (extended synaptotagmin 2)
- OPN1MW2 (opsin 1, medium wave sensitive 2)
- RPL4 (ribosomal protein L4)
- TMCO1 (transmembrane and coiled-coil domains 1)
- MRM2 (mitochondrial rRNA methyltransferase 2)
- GATA4 (GATA binding protein 4)
- GAB2 (GRB2 associated binding protein 2)
- TMEM79 (transmembrane protein 79)
- SEC62 (SEC62 preprotein translocation factor)
- NLRP12 (NLR family pyrin domain containing 12)
- CTSB (cathepsin B)
- ZNF208 (zinc finger protein 208)
- SAMD7 (sterile alpha motif domain containing 7)
- PAIP2B (poly(A) binding protein interacting protein 2B)
- CLASP1 (cytoplasmic linker associated protein 1)
- ZC3H18 (zinc finger CCCH-type containing 18)
- PCNT (pericentrin)
- CDKL2 (cyclin dependent kinase like 2)
- DDX52 (DExD-box helicase 52)
- DNASE1L1 (deoxyribonuclease 1 like 1)
- ATG14 (autophagy related 14)
- THAP7 (THAP domain containing 7)
- MARF1 (meiosis regulator and mRNA stability factor 1)
- LCTL (lactase like)
- KANK1 (KN motif and ankyrin repeat domains 1)
- RCHY1 (ring finger and CHY zinc finger domain containing 1)
- ZNF730 (zinc finger protein 730)
- ZNF254 (zinc finger protein 254)
- ZC3H7A (zinc finger CCCH-type containing 7A)
- LMNA (lamin A/C)
- HSF5 (heat shock transcription factor 5)
- GPR160 (G protein-coupled receptor 160)
- SNAPC5 (small nuclear RNA activating complex polypeptide 5)
- TRIML2 (tripartite motif family like 2)
- MCM3AP (minichromosome maintenance complex component 3 associated protein)
- KATNA1 (katanin catalytic subunit A1)
- SLC28A1 (solute carrier family 28 member 1)
- GLMP (glycosylated lysosomal membrane protein)
- TEX28 (testis expressed 28)
- ZNF728 (zinc finger protein 728)
- GINM1 (glycosylated integral membrane protein 1)
- LATS1 (large tumor suppressor kinase 1)
- YBEY (ybeY metalloendoribonuclease)
- AIFM3 (AIF family member 3)
- CRKL (CRK like proto-oncogene, adaptor protein)
- MAD1L1 (mitotic arrest deficient 1 like 1)
- CENPE (centromere protein E)
- SNAP29 (synaptosome associated protein 29)
- RSL1D1 (ribosomal L1 domain containing 1)
- FLNA (filamin A)
- TXNDC11 (thioredoxin domain containing 11)
- SPRY4 (sprouty RTK signaling antagonist 4)
- TIPARP (TCDD inducible poly(ADP-ribose) polymerase)
- RPL10 (ribosomal protein L10)
- MPV17L (MPV17 mitochondrial inner membrane protein like)
- UCK2 (uridine-cytidine kinase 2)
- DIS3L (DIS3 like exosome 3'-5' exoribonuclease)
- SPATC1L (spermatogenesis and centriole associated 1 like)
- SMG5 (SMG5 nonsense mediated mRNA decay factor)
- ITPR3 (inositol 1,4,5-trisphosphate receptor type 3)
- PHC3 (polyhomeotic homolog 3)
- LHPP (phospholysine phosphohistidine inorganic pyrophosphate phosphatase)
- NUP43 (nucleoporin 43)
- BGLAP (bone gamma-carboxyglutamate protein)
- VHLL (VHL like)
- ODAPH (odontogenesis associated phosphoprotein)
- USP35 (ubiquitin specific peptidase 35)
- DAZL (deleted in azoospermia like)
- KCNAB1 (potassium voltage-gated channel subfamily A regulatory beta subunit 1)
- SUGCT (succinyl-CoA:glutarate-CoA transferase)
- PDE8A (phosphodiesterase 8A)
- ZFP64 (ZFP64 zinc finger protein)
- SLC25A44 (solute carrier family 25 member 44)
- TFDP2 (transcription factor Dp-2)
- MTMR4 (myotubularin related protein 4)
- GSPT1 (G1 to S phase transition 1)
- RFTN1 (raftlin, lipid raft linker 1)
- TIPIN (TIMELESS interacting protein)
- THAP6 (THAP domain containing 6)
- TKTL1 (transketolase like 1)
- ZNF676 (zinc finger protein 676)
- CLSTN1 (calsyntenin 1)
- NPIPA5 (nuclear pore complex interacting protein family member A5)
- PCMT1 (protein-L-isoaspartate (D-aspartate) O-methyltransferase)
- MYRFL (myelin regulatory factor like)
- FBXO34 (F-box protein 34)
- HNF1B (HNF1 homeobox B)
- LSS (lanosterol synthase)
- FAM53B (family with sequence similarity 53 member B)
- BICD1 (BICD cargo adaptor 1)
- SLC9B2 (solute carrier family 9 member B2)
- BMERB1 (bMERB domain containing 1)
- ZNF726 (zinc finger protein 726)
- TMEM201 (transmembrane protein 201)
- BDH2 (3-hydroxybutyrate dehydrogenase 2)
- MAP2K1 (mitogen-activated protein kinase kinase 1)
- NCAPG2 (non-SMC condensin II complex subunit G2)
- DMRT1 (doublesex and mab-3 related transcription factor 1)
- TEX14 (testis expressed 14, intercellular bridge forming factor)
- SLC25A33 (solute carrier family 25 member 33)
- ZFPM1 (zinc finger protein, FOG family member 1)
- SEMA4A (semaphorin 4A)
- NEIL2 (nei like DNA glycosylase 2)
- DMRT3 (doublesex and mab-3 related transcription factor 3)
- CLUL1 (clusterin like 1)
- CNOT2 (CCR4-NOT transcription complex subunit 2)
- SLC7A4 (solute carrier family 7 member 4)
- G3BP2 (G3BP stress granule assembly factor 2)
- TBPL2 (TATA-box binding protein like 2)
- OPN1MW3 (opsin 1, medium wave sensitive 3)
- ZWILCH (zwilch kinetochore protein)
- LRRC74B (leucine rich repeat containing 74B)
- RESF1 (retroelement silencing factor 1)
- PKNOX2 (PBX/knotted 1 homeobox 2)
- EMD (emerin)
- PAQR6 (progestin and adipoQ receptor family member 6)
- SSR3 (signal sequence receptor subunit 3)
- PIK3CD (phosphatidylinositol-4,5-bisphosphate 3-kinase catalytic subunit delta)
- C21orf58 (chromosome 21 open reading frame 58)
- TMEM218 (transmembrane protein 218)
- FDFT1 (farnesyl-diphosphate farnesyltransferase 1)
- ZFP42 (ZFP42 zinc finger protein)
- LZTR1 (leucine zipper like post translational regulator 1)
- NDFIP1 (Nedd4 family interacting protein 1)
- MYADM (myeloid associated differentiation marker)

Term: testicular cancer
A male reproductive system cancer that is located in the testicles.
Identifier: DOID:2998
Synonyms: cancer of testis; cancer of the testes; childhood neoplasm of the testis; malignant tumor of testis; pediatric testicular neoplasm; testicular cancers
Parent terms: is a endocrine gland cancer; is a male reproductive organ cancer; is a Testicular Neoplasms
Child terms with annotated genes: testicular germ cell cancer (157)
